# ENS glia, Stomach

Organism: Homo sapiens
Source: ScType database
Tissue: Stomach

Expressed markers (15):
ADGRB1 ATP1A2 CCN3 CDH19 COL20A1 EGFLAM ELOVL2 LGI4 LINC01505 MPZ PLP1 PRIMA1 SLC35F1 SOX10 VGLL3
